# CCL27

Organism: Homo sapiens
Source: Harmonizome dataset Pathway Commons Protein-Protein Interactions
Set type: interacting protein
Association: protein-protein associations from low-throughput or high-throughput protein-protein interaction data
Measurement: association by data aggregation

chemokine (C-C motif) ligand 27. This gene is one of several CC cytokine genes clustered on the p-arm of chromosome 9. Cytokines are a family of secreted proteins involved in immunoregulatory and inflammatory processes. The CC cytokines are proteins characterized by two adjacent cysteines. The protein encoded by this gene is chemotactic for skin-associated memory T lymphocytes. This cytokine may also play a role in mediating homing of lymphocytes to cutaneous sites. It specifically binds to chemokine receptor 10 (CCR10). Studies of a similar murine protein indicate that these protein-receptor interactions have a pivotal role in T cell-mediated skin inflammation. [provided by RefSeq, Sep 2014] (NCBI Entrez Gene Database, 10850)

Genes (2):
- CCR10 (C-C motif chemokine receptor 10)
- GRK6 (G protein-coupled receptor kinase 6)

Link: http://www.ncbi.nlm.nih.gov/gene/10850
